GO term: Atg12-Atg5-Atg16 complex
Species: Canis lupus familiaris
Database: Gene Ontology annotations
Description: A protein complex required for the expansion of the autophagosomal membrane. In budding yeast, this complex consists of Atg12p, Atg5p and Atg16p.
Identifier: GO:0034274
Parent terms: is a transferase complex; part of cytoplasm
Aspect: cellular component
Evidence codes: IBA biological aspect of ancestor; IEA electronic annotation

Genes annotated directly (6):
- ATG12 (autophagy related 12): part of, IBA; IEA
- ATG16L1 (autophagy related 16 like 1): part of, IEA
- ATG16L2 (autophagy related 16 like 2): part of, IEA
- ATG3 (autophagy related 3): part of, IEA
- ATG5 (autophagy related 5): part of, IBA; IEA
- WDFY3 (WD repeat and FYVE domain containing 3): colocalizes with, IEA
